# Zinc fingers Nanos C2HC-type

Organism: Homo sapiens
Source: HGNC gene groups

The structure of the nanos-type zinc finger is composed of two independent zinc-finger (ZF) lobes, the N-terminal ZF1 and the C-terminal ZF2, which are connected by a linker helix. These lobes create a large cleft. Zinc ions in ZF1 and ZF2 are bound to the CCHC motif by tetrahedral coordination. References: PMID:20948543.

Members (3):
- NANOS3 (nanos C2HC-type zinc finger 3)
- NANOS2 (nanos C2HC-type zinc finger 2)
- NANOS1 (nanos C2HC-type zinc finger 1)

Identifier: HGNC group 3405
Parent terms: subgroup of Zinc fingers C2HC-type
